# MP_HEMOGLOBINURIA

Organism: Mus musculus
Source: MSigDB 2026.2.Mm, Mammalian Phenotype Ontology

the presence of hemoglobin in the urine, including certain closely related pigments that are formed from slight alteration of the hemoglobin molecule

Members (7):
- C3 (complement component 3)
- Cd59a (CD59a antigen)
- Cd59b (CD59b antigen)
- Hpx (hemopexin)
- Mark2 (MAP/microtubule affinity regulating kinase 2)
- Mocs2 (molybdenum cofactor synthesis 2)
- Myo1e (myosin IE)

Exact source: MP:0000315
